# mmu-miR-301b-3p

Organism: Mus musculus
Source: DIANA-TarBase v9

Targets supported by HITS-CLIP (2949):
1810030O07Rik 2310033P09Rik 2510009E07Rik 3830403N18Rik 4833420G17Rik 4930523C07Rik 5031439G07Rik 6030458C11Rik 9430015G10Rik 9930111J21Rik2 A430005L14Rik Aacs Aamp Abca1 Abca3 Abcb7 Abcc1 Abcc4 Abcc5 Abce1 Abcf3 Abcg1 Abcg2 Abhd13 Abhd17c
Abhd18 Abhd2 Abhd3 Abhd4 Abi1 Abi2 Abl2 Ablim1 Abraxas2 Acap2 Acbd3 Acbd5 Acer2 Acot13 Acsl1 Acsl4 Acss1 Actn4 Acvr1 Acvr2a Acyp2 Adam10 Adam12 Adam19 Adam1a
Adamts1 Adamts5 Adar Adarb1 Adcy6 Adcy7 Adcy9 Add1 Adgre1 Adgrg1 Adgrl1 Adh5 Adipor1 Adipor2 Adk Adm Adnp Adnp2 Adrb2 Aebp2 Afdn Aff1 Aff4 Afg1l Afg2a
Agap1 Agfg1 Aggf1 Ago1 Ago2 Ago3 Agpat3 Agtpbp1 Ahcyl1 Ahcyl2 Ahdc1 Ahnak Ahnak2 Ahr Ahsa2 AI837181 AI987944 Ak4 Akap1 Akap10 Akap11 Akap13 Akap6 Akap7 Akap9
Akirin2 Akr1a1 Akt1 Akt3 Alcam Aldh18a1 Aldoc Alg10 Alyref Ambra1 Ammecr1 Amn1 Amotl2 Ampd3 Amz2 Anapc2 Anapc4 Anapc5 Angpt1 Angptl2 Ank Ankfy1 Ankhd1 Ankib1 Ankra2
Ankrd10 Ankrd12 Ankrd17 Ankrd28 Ankrd44 Ankrd50 Ankrd52 Ankrd9 Anks1 Anln Antxr2 Anxa3 Anxa4 Anxa7 Anxa8 Ap1b1 Ap1g1 Ap1m1 Ap2b1 Ap3s1 Apaf1 Apc Api5 Aplf Apobec2
App Appbp2 Appl1 Appl2 Ar Arap2 Arel1 Arf1 Arf3 Arf6 Arfgap1 Arfgef1 Arhgap1 Arhgap12 Arhgap15 Arhgap18 Arhgap21 Arhgap32 Arhgap35 Arhgap42 Arhgap5 Arhgef10 Arhgef11 Arhgef12 Arhgef18
Arhgef2 Arhgef3 Arid1b Arid2 Arid4a Arid4b Arid5a Arid5b Arih1 Ark2c Ark2n Arl15 Arl4c Arl5a Arl5b Arl6ip1 Arl6ip5 Arl6ip6 Arl8b Armc8 Armcx2 Arpc1a Arpc4 Arpp19 Arpp21
Arrb1 Arrdc3 Art2b Asah2 Asb8 Ascc3 Asf1b Ash1l Ash2l Asns Asph Aspm Aste1 Asxl2 Atad2 Atad2b Atad5 Atf2 Atf6 Atf7 Atf7ip Atg101 Atg14 Atg16l1 Atg2b
Atg4c Atl2 Atl3 Atmin Atosa Atp11a Atp11b Atp13a3 Atp1b3 Atp2a2 Atp2b1 Atp2c1 Atp6v0a1 Atp6v0e Atp6v1b2 Atp6v1c1 Atp6v1h Atp7a Atp8b2 Atrn Atrx Atxn1 Atxn1l Atxn2 Atxn2l
Atxn3 Atxn7l1 Atxn7l3b AU040320 Auh Aup1 Avl9 Avpi1 Azi2 B230219D22Rik B4galt5 Babam1 Babam2 Bach2 Bahcc1 Bahd1 Basp1 Baz1a Baz1b Baz2a Bbc3 Bbip1 Bbx BC031181 Bcam
Bcap31 Bcat1 Bcl11a Bcl11b Bcl2 Bcl2l11 Bcl2l15 Bcl2l2 Bcl6 Bcl7a Bcl9l Bclaf1 Bfar Bgn Bhlhe41 Bicc1 Bicra Birc3 Birc6 Bkgd Blcap Bltp1 Bltp3b Blvra Bmal1
Bmi1 Bmp1 Bmp2k Bmpr1a Bmpr2 Bod1l Bpnt2 Bptf Braf Brd1 Brd10 Brd7 Brd8 Brf1 Brinp3 Brms1l Brwd1 Brwd3 Btaf1 Btbd10 Btbd3 Btbd7 Btbd8 Btbd9 Btf3l4
Btg1 Btla Bysl Bzw1 C1galt1 C1qbp C1qtnf3 C2cd5 C5ar2 Ca13 Ca5b Cacna1s Cacul1 Cad Cald1 Calm1 Calm2 Calu Camk1d Camk2d Camk2g Camk2n1 Camk4 Caml Camsap2
Camta1 Camta2 Cand1 Canx Cap2 Capn7 Caprin2 Capza2 Capzb Carm1 Carmil2 Cars1 Casc3 Casd1 Casp2 Casp8ap2 Cast Castor2 Cat Cav1 Cav2 Cbfa2t2 Cbfb Cblb Cbll1
Cbx5 Cbx6 Cbx7 Ccdc124 Ccdc141 Ccdc34 Ccdc47 Ccdc50 Ccdc6 Ccdc71 Ccdc71l Ccdc8 Ccdc88a Ccdc90b Ccdc93 Ccl25 Ccn2 Ccna2 Ccnb2 Ccnd2 Ccnd3 Ccne2 Ccnf Ccng1 Ccnh
Ccni Ccnj Ccnl1 Ccnl2 Ccnq Ccnt1 Ccnt2 Ccny Cct2 Cct3 Cct4 Cct5 Cd151 Cd180 Cd200 Cd24a Cd274 Cd28 Cd36 Cd5 Cd53 Cd79a Cd83 Cd99l2 Cdc123
Cdc14a Cdc16 Cdc20 Cdc23 Cdc25a Cdc27 Cdc37l1 Cdc40 Cdc42 Cdc42bpa Cdc42se2 Cdc50a Cdc73 Cdca2 Cdh2 Cdin1 Cdk12 Cdk13 Cdk14 Cdk17 Cdk19 Cdk2 Cdk6 Cdk8 Cdkal1
Cdkl5 Cdkn1b Cdon Cds2 Celf1 Celf2 Cenph Cenpi Cenpx Cep120 Cep170 Cep350 Cep43 Cep55 Cep76 Cep85l Cept1 Cercam Cers5 Cers6 Cert1 Cfap20 Cfap97 Cfl1 Cfl2
Cflar Cggbp1 Cgrrf1 Chchd3 Chd1 Chd2 Chd3 Chd7 Chd9 Chic1 Chml Chmp2b Chmp3 Chst1 Chst11 Chst3 Chuk Ciao1 Cic Cip2a Cit Cited2 Ckap2l Ckap5 Cks1b
Clasp1 Clasp2 Clcn3 Clcn5 Clcn6 Cldnd1 Clec16a Clint1 Clip1 Clk1 Clk4 Clock Cltc Cluh Cmklr1 Cmpk1 Cmtm4 Cmtm6 Cnep1r1 Cnih1 Cnnm3 Cnnm4 Cnot1 Cnot11 Cnot2
Cnot3 Cnot4 Cnot6 Cnot6l Cnot7 Cnr1 Cntrl Cog3 Cog4 Col18a1 Col1a2 Col4a1 Col5a1 Copb1 Copb2 Copg1 Copg2 Cops2 Cops3 Coq2 Coq5 Coro1a Cox5a Cox5b Cpd
Cpeb1 Cpeb2 Cpeb3 Cpeb4 Cplx2 Cpne1 Cpox Cpsf1 Cpsf6 Cpt2 Cramp1 Crat Crbn Creb1 Creb3l2 Creb5 Crebl2 Crebrf Crem Crim1 Crk Crls1 Crnkl1 Crtam Crybg1
Csde1 Cse1l Csf1 Csf2rb Csf2rb2 Csgalnact2 Csnk1a1 Csnk1d Csnk1g1 Csnk1g3 Csnk2a1 Cst7 Cstf2t Cstf3 Ctbp1 Ctbp2 Ctc1 Ctdspl2 Ctnna1 Ctnnb1 Ctr9 Ctsc Ctso Cttnbp2nl Cul1
Cul2 Cul3 Cul4a Cul4b Cux1 Cxadr Cxcl12 Cxcl14 Cyb5a Cyfip1 Cyld Cyp20a1 Cyp51 Cyrib Cysltr1 Cyth3 Cytip D16Ertd472e D5Ertd579e D8Ertd738e Daam1 Dapk3 Daxx Dazap2 Dcaf1
Dcaf10 Dcaf15 Dcaf6 Dcaf7 Dcaf8 Dcbld2 Dclk1 Dcp2 Dcph1 Dctn6 Dcun1d3 Dcun1d4 Dda1 Ddhd2 Ddx20 Ddx23 Ddx27 Ddx31 Ddx3x Ddx3y Ddx5 Ddx6 Degs1 Dennd10 Dennd1b
Dennd4c Dennd5a Dennd5b Dennd6a Deptor Derl2 Desi2 Dexi Dgke Dgkh Dglucy Dhcr24 Dhrs3 Dhx15 Dhx35 Dhx40 Dhx57 Dhx58 Diablo Diaph1 Diaph2 Diaph3 Dicer1 Dido1 Dip2b
Dip2c Dipk1a Dipk2a Dkc1 Dlc1 Dlg5 Dmpk Dmrta2 Dmtf1 Dmxl1 Dnaaf9 Dnaja1 Dnaja4 Dnajb11 Dnajb14 Dnajb6 Dnajb9 Dnajc11 Dnajc13 Dnajc16 Dnajc21 Dnajc24 Dnajc3 Dnm1l Dnm2
Dnmt3a Dock10 Dock11 Dock2 Dock9 Dot1l Dpf2 Dph5 Dpp4 Dpp9 Dpysl2 Dram2 Dsel Dst Dstyk Dtna Dtx3l Dtx4 Dusp11 Dusp7 Dync1i2 Dync1li1 Dync1li2 Dynll2 Dyrk1a
Dyrk2 Dysf E2f2 E2f3 E2f6 E2f7 Ebag9 Ebf3 Ech1 Edem1 Edem2 Eea1 Eef1akmt1 Eef2k Eeig1 Eeig2 Eepd1 Efhd2 Efr3a Egfr Egr1 Egr2 Egr3 Ehmt2 Eif1a
Eif2a Eif2ak1 Eif2ak3 Eif2d Eif3a Eif3l Eif4a2 Eif4b Eif4e2 Eif4e3 Eif4g2 Eif4g3 Eif4h Eif5 Eif5b Elavl1 Elk3 Elk4 Ell2 Eloc Elovl5 Elovl6 Elp2 Emb Emc10
Emc7 Eml4 Eno1 Eno2 Enpp4 Enpp5 Entrep3 Eogt Ep300 Ep400 Epb41l2 Epb41l4b Epc1 Epc2 Epcam Ephx1 Eprs1 Eps15 Erap1 Erbin Erc1 Ercc6 Ereg Ergic1 Erlin2
Ern1 Ero1a Errfi1 Esd Esyt1 Esyt2 Etaa1 Etf1 Etfdh Etnk1 Etv3 Etv6 Eva1b Ewsr1 Exo5 Exoc1 Exoc2 Exoc5 Exosc9 Ext1 Ezh1 F2rl2 Fads3 Fam107b Fam114a1
Fam117a Fam117b Fam120a Fam120b Fam135a Fam149b Fam168b Fam193a Fam20b Fam219b Fam241a Fam43a Fam78a Fam89b Fam8a1 Fam91a1 Fam98a Fancb Fancf Far1 Farsa Fasl Fastk Fbrsl1 Fbxl17
Fbxl19 Fbxl20 Fbxl5 Fbxo11 Fbxo21 Fbxo28 Fbxo3 Fbxo33 Fbxo38 Fbxo45 Fbxo48 Fbxo5 Fbxo8 Fbxw11 Fbxw2 Fbxw4 Fbxw7 Fbxw8 Fcf1 Fdft1 Fech Fem1b Fem1c Ferry3 Fgfr1op2
Fgl2 Fhip2a Fhip2b Ficd Fignl1 Filip1l Firrm Fkbp1a Fkbp1b Fkbp2 Fkbp9 Flii Flna Flot2 Flrt2 Fmnl1 Fmnl2 Fmnl3 Fmr1 Fnbp1 Fnbp1l Fnbp4 Fndc3a Fndc3b Fnip1
Fnip2 Focad Fosl2 Foxf2 Foxj2 Foxj3 Foxn2 Foxo1 Foxp1 Frk Frmd4a Frmd6 Frmd8 Frrs1 Frs2 Fry Fryl Fst Fstl1 Fto Fubp1 Fubp3 Fxr1 Fzd3 Fzd5
Fzr1 G0s2 G3bp2 Gabarap Gabarapl1 Gabpb2 Gadd45a Galnt7 Galnt9 Gapvd1 Garem1 Gars1 Gas2 Gas7 Gatad2b Gbe1 Gbp2 Gbp5 Gcc2 Gclc Gcnt4 Gdi1 Gdi2 Gdnf Gen1
Get4 Gfm2 Gfod1 Gfpt1 Gfra2 Gga1 Gga3 Ggnbp2 Gid4 Gimap1 Gimap3 Git2 Gja1 Glcci1 Glg1 Glrx5 Gls Glud1 Gm20604 Gm2a Gm35315 Gm37240 Gm49380 Gmds Gmfb
Gmip Gmps Gna11 Gna12 Gnao1 Gnaq Gnb1 Gng12 Gnpnat1 Gnptab Golga4 Golgb1 Golph3 Golph3l Golt1b Gon4l Gopc Gorasp2 Gpam Gpatch8 Gpcpd1 Gphr Gpi1 Gpm6b Gpr108
Gpr132 Gpr146 Gpr171 Gpr174 Gpr18 Gpr183 Gpr34 Gpr65 Gprc5b Gpt2 Gpx1 Gramd1a Gramd1b Gramd1c Gramd2b Grk5 Gsap Gse1 Gsk3b Gspt1 Gsr Gstz1 Gtf2a1 Gtf2a2 Gtf2e1
Gtf2f1 Gtf2h1 Gtf3c1 Gtf3c3 Gtf3c4 Gtpbp4 Gucy1a1 Gulp1 Gyg1 Gzmb H2-DMa Habp4 Hacd3 Hadha Hapstr1 Hat1 Haus6 Hbegf Hbp1 Hbs1l Hcfc2 Hdac2 Hdac7 Hdac8 Hddc3
Hdgfl2 Hdlbp Heatr5a Heca Hectd1 Hectd2 Hectd4 Heg1 Hells Helq Helz Helz2 Herc1 Herc2 Herc3 Herc4 Herpud2 Hexb Hfm1 Hif1a Hip1 Hipk1 Hipk2 Hipk3 Hira
Hivep2 Hivep3 Hjv Hk1 Hk3 Hltf Hmbox1 Hmgb2 Hmgcl Hmgcr Hmgcs1 Hnrnpa0 Hnrnpc Hnrnpd Hnrnpdl Hnrnpk Hnrnpl Hnrnpll Hnrnpm Hnrnpr Hnrnpu Hnrnpul1 Hnrnpul2 Homer1 Hoxa5
Hoxc11 Hp1bp3 Hprt1 Hps1 Hps3 Hs3st1 Hsd17b10 Hsp90ab1 Hsp90b1 Hspa14 Hspa1b Hspa4 Hspa4l Hspa9 Hspg2 Hsph1 Htr1b Htra2 Htt Huwe1 Hycc1 Hycc2 Iars1 Iars2 Ice2
Idh1 Ier3ip1 Iffo2 Ifnar1 Ifnar2 Ifrd1 Ifrd2 Ift57 Ift70b Igdcc4 Igf1r Ikbip Ikzf1 Ikzf2 Ikzf3 Ikzf4 Ikzf5 Il13ra1 Il17ra Il18rap Il2rb Il2rg Il3ra Il4ra Il6st
Ilf3 Ilk Immt Impa2 Impdh1 Inafm2 Inf2 Ing3 Ing5 Inhba Inip Ino80 Ino80d Inpp4b Inpp5d Inpp5f Insig1 Insig2 Ints13 Ints4 Ints6 Ip6k1 Ipcef1 Ipmk Ipo5
Ipo7 Ipo8 Ipo9 Ipp Iqcc Iqgap1 Iqsec1 Ireb2 Irf1 Irf2bp2 Irf2bpl Irf6 Irx3 Isoc1 Ist1 Itga4 Itgb2 Itgb6 Itih5 Itk Itm2a Itm2b Itpk1 Itpkb Itpr1
Itpr3 Itprid2 Itpripl2 Itsn2 Iws1 Izumo1r Jade1 Jade2 Jade3 Jak1 Jakmip1 Jam2 Jarid2 Jazf1 Jcad Jdp2 Jkamp Jmjd1c Jmjd8 Jmy Jpt2 Kansl1 Kat2b Kat5 Kat6a
Kat6b Kat7 Katna1 Katnal1 Katnbl1 Kbtbd2 Kbtbd4 Kbtbd8 Kcmf1 Kcnj2 Kcnk5 Kctd12 Kctd18 Kctd20 Kdelr1 Kdm2a Kdm3a Kdm4a Kdm4b Kdm4c Kdm5b Kdm5c Kdm5d Kdm6a Kdm6b
Kdm7a Keap1 Khnyn Kif1b Kif20b Kif21b Kif23 Kif4 Kif5b Klf13 Klf2 Klf3 Klf4 Klf6 Klf7 Klf9 Klhdc8a Klhl15 Klhl20 Klhl22 Klhl24 Klhl26 Klhl28 Klhl31 Klhl42
Klhl9 Kmt2a Kmt2c Kmt2d Kmt2e Kmt5b Knl1 Kntc1 Kpna1 Kpna4 Kpna6 Kpnb1 Kras Kremen1 Krit1 Ksr1 Kti12 L3mbtl3 Lamc1 Lamp2 Laptm4a Large1 Larp1 Larp4 Larp4b
Lars1 Lats1 Lbr Lclat1 Lcor Lcorl Ldah Ldb3 Ldhb Ldlr Ldlrad4 Leprotl1 Lgals7 Lgals8 Lhfpl2 Lif Lifr Lima1 Lin54 Lin7c Lipa Lipe Lix1l Llgl1 Llgl2
Llph Lman2 Lman2l Lmbr1 Lmbr1l Lmbrd2 Lmln Lmo7 Lmtk2 Lnpep Lnpk Lnx2 Lonp2 Lonrf1 Lpar6 Lpcat1 Lpcat3 Lpgat1 Lpin2 Lpp Lratd2 Lrba Lrch3 Lrig1 Lrp1
Lrp12 Lrp4 Lrp6 Lrp8 Lrpprc Lrrc41 Lrrc58 Lrrc8a Lrrc8b Lrrcc1 Lrrk1 Lsm14a Lsm6 Lta Lta4h Ltbp1 LTO1 Luc7l2 Luc7l3 Luzp1 Lyl1 Lynx1 Lyst Lzts1 M6pr
Macf1 Macir Macroh2a1 Maf Mafb Magt1 Maml1 Maml2 Man1a Man2a1 Manea Map1lc3b Map2k1 Map2k7 Map3k1 Map3k11 Map3k14 Map3k2 Map3k5 Map4 Map7 Mapk1 Mapk14 Mapk8 Mapk8ip3
Mapk9 Mapkapk2 Mapre3 Marchf2 Marchf7 Marchf8 Marcks Mark3 Mark4 Mast2 Mastl Mat2b Matn2 Matr3 Max Maz Mbd1 Mbd5 Mbd6 Mbnl1 Mbnl2 Mbnl3 Mbp Mbtps2 Mcm3
Mcm6 Mcm7 Mdfic Mdm2 Mdm4 Mdn1 Me2 Mecp2 Med1 Med13 Med13l Med14 Med15 Med21 Med23 Med7 Mef2a Mef2c Megf8 Melk Memo1 Mepce Met Mettl16 Mex3b
Mex3c Mex3d Mfap3 Mfap3l Mfge8 Mfhas1 Mfn2 Mfsd12 Mfsd2a Mfsd6 Mga Mgat1 Mgat3 Mgat4a Mia3 Mib1 Micu1 Micu3 Mid1ip1 Mief1 Mier1 Mier2 Mier3 Mindy2 Mindy3
Mis12 Mis18bp1 Mki67 Mkln1 Mlec Mllt3 Mllt6 Mmd Mmgt1 Mmp15 Mms19 Mnt Mob1a Mob1b Mob3b Mogs Mon2 Morc2a Mosmo Mphosph8 Mphosph9 Mppe1 Mpv17 Mpzl3 Mrgbp
Mrpl13 Mrpl33 Mrps31 Mrtfa Mrtfb Ms4a4b Msantd7 Msc Msh3 Msi2 Msl2 Msl3 Msn mt-Co1 mt-Cytb mt-Nd5 Mt1 Mta3 Mtbp Mtdh Mtf1 Mtfr1l Mthfd1 Mthfr Mtln
Mtmr1 Mtmr12 Mtmr14 Mtmr3 Mtmr4 Mtmr9 Mtpn Mtss1 Mvp Mxd1 Myb Mybl1 Myc Mycbp2 Mycl Myd88 Myef2 Myf5 Myg1 Myh1 Myh10 Myh3 Myl12b Mylip Mynn
Myo10 Myo5a Myo6 Myo9a Myod1 Myog Myom2 Mysm1 N4bp1 N4bp2 N4bp2l2 Naa15 Naa25 Naa30 Naa35 Naa38 Naa50 Nab2 Nabp1 Nacc2 Naf1 Nampt Nanos1 Nap1l1 Nav1
Nav2 Nbas Nbdy Nbea Nbeal1 Nbeal2 Nbn Ncam1 Ncapd3 Ncapg Ncaph Ncbp1 Ncbp3 Ncdn Nceh1 Nck1 Nck2 Nckap1 Ncoa2 Ncoa3 Ncoa7 Ncor1 Ncstn Ndel1 Ndfip1
Ndfip2 Ndor1 Ndrg1 Ndufa6 Ndufs1 Ndufs8 Ndufv2 Neb Necap1 Nectin2 Nedd4 Nek4 Nek7 Nek9 Nemf Nemp1 Neo1 Net1 Nf1 Nfam1 Nfat5 Nfatc1 Nfatc3 Nfe2l2 Nfia
Nfib Nfya Niban1 Nif3l1 Nin Nipa2 Nipbl Nktr Nlk Nlrc5 Nme1 Nme7 Nmt2 Noct Nol4l Nol8 Nono Nos2 Nosip Notch1 Npat Npepps Npnt Nptn Nr1d1
Nr1d2 Nr2c1 Nr6a1 Nrbp1 Nrdc Nrf1 Nrn1 Nrp2 Nsd1 Nsd3 Nsg2 Nsun6 Nt5dc2 Nt5e Nucks1 Nudcd1 Nudt19 Nup107 Nup153 Nup155 Nup205 Nup35 Nup37 Nup62 Nup85
Nup88 Nup98 Nus1 Oard1 Oat Obi1 Obscn Ociad1 Oga Ogdh Ogfod1 Ogfod3 Ogt Olfm1 Olfml3 Orc4 Orc5 Ormdl1 Osbp Osbpl11 Osbpl3 Osbpl5 Osgin2 Ostm1 Otud1
Otud4 Otud7b Otulin Oxct1 P2ry10b P3h4 P4hb Pacs2 Pafah1b1 Pafah1b2 Paip1 Paip2 Pak3 Pak6 Pakap Pals1 Pals2 Pan3 Pank2 Pank3 Pank4 Papola Papolg Paqr7 Pard6b
Parg Park7 Parp3 Parp4 Parp9 Parvb Pask Patl1 Paxip1 Pbrm1 Pbx1 Pcca Pcdh7 Pcf11 Pcgf3 Pcgf5 Pcif1 Pcmt1 Pcmtd1 Pcmtd2 Pcnt Pcnx1 Pcnx3 Pdcd1lg2 Pdcd6
Pde12 Pde2a Pde4b Pde4dip Pde7a Pdgfb Pdha1 Pdhb Pdia3 Pdik1l Pdk1 Pdlim3 Pds5a Pds5b Pdzd11 Pdzd8 Pea15a Peak1 Peg10 Peg3 Peli1 Pepd Pex11a Pex19 Pex2
Pex5 Pfas Pfkfb1 Pfkfb3 Pfkm Pfkp Pgap1 Pgd Pggt1b Pgm1 Pgm2l1 Pgm3 Pgp Phactr2 Phaf1 Phc2 Phc3 Phf12 Phf14 Phf19 Phf20 Phf20l1 Phf3 Phip Phka2
Phkb Phkg2 Phlpp2 Phtf2 Pi4k2b Pias1 Pias2 Picalm Pid1 Piezo1 Piga Pigc Pigg Pigh Pigk Pign Pigu Pigw Pik3ap1 Pik3c2a Pik3c2b Pik3ip1 Pik3r4 Pip4p1 Pip4p2
Pirb Pkd1 Pkdcc Pkia Pkn2 Pknox1 Pla2g12a Pla2g4a Plaa Plagl2 Plaur Plcb4 Plec Plek Plekha5 Plekhf2 Plekhg2 Plekhg5 Plekhm2 Plk2 Plk3 Plod2 Plpbp Plpp1 Plpp5
Plrg1 Pls3 Plscr3 Plxnb2 Pmepa1 Pmp22 Pmpca Pmpcb Pms2 Pnisr Pnn Pno1 Pnpla8 Pnrc1 Pogz Pola1 Pole Pole3 Polk Polq Polr1b Polr2a Polr2m Polr3f Pom121
Pon2 Pou2af1 Pparg Ppfia1 Ppfibp1 Ppig Ppil2 Ppm1d Ppm1l Ppp1cb Ppp1r15b Ppp1r2 Ppp1r21 Ppp1r3b Ppp1r7 Ppp1r9b Ppp2ca Ppp2r2a Ppp2r3a Ppp2r5c Ppp2r5d Ppp3ca Ppp3cb Ppp6c Ppp6r1
Ppp6r3 Ppt2 Pptc7 Ppwd1 Prdm1 Prdm15 Prdm16 Prdx1 Preb Prelid3b Prim2 Prkaa1 Prkaca Prkar1a Prkar2a Prkca Prkd3 Prkdc Prmt9 Prnp Pros1 Proser1 Prpf3 Prpf40a Prpf4b
Prpf8 Prr14l Prr15 Prrc2a Prrc2b Prrt2 Psd3 Psen1 Psma1 Psmc3 Psmc6 Psmd1 Psmd11 Psmd14 Psmd2 Psmd3 Psmd4 Psme4 Ptar1 Ptbp3 Ptcd3 Pten Pter Ptger4 Ptgfrn
Ptgr3 Ptgs2 Pth2r Ptk2b Ptp4a1 Ptp4a2 Ptpa Ptpn1 Ptpn14 Ptpn2 Ptpn22 Ptpn3 Ptpn4 Ptpn7 Ptpn9 Ptprc Ptprd Ptprg Ptprj Ptprk Ptprs Puf60 Pum1 Pum2 Pura
Purb Purg Pus10 Pvr Pwwp2a Pxdn Pxk Pxylp1 Pygl Pygm Qars1 Qki Qprt Qrich1 Qser1 R3hdm1 R3hdm2 Rab10 Rab11b Rab14 Rab1a Rab21 Rab2a Rab34 Rab35
Rab3gap1 Rab40c Rab5b Rab5c Rab8b Rabac1 Rad51b Raf1 Rai1 Ralbp1 Ralgapb Ranbp10 Ranbp2 Ranbp6 Ranbp9 Rap1a Rap1b Rap2a Rap2c Rapgef1 Rapgef2 Rapgef4 Rapgef6 Raph1 Rars1
Rasa1 Rasa3 Rasal2 Rasd1 Rasgrp1 Rassf1 Rassf2 Rassf4 Rassf5 Raver1 Rb1 Rb1cc1 Rbak Rbbp4 Rbbp6 Rbl1 Rbm12b2 Rbm15 Rbm24 Rbm26 Rbm28 Rbm33 Rbm38 Rbm4 Rbm45
Rbm7 Rbpj Rbsn Rc3h1 Rc3h2 Rcc2 Rce1 Rdh13 Rdx Reck Relch Rere Resf1 Rest Retreg2 Rev1 Rev3l Rexo2 Rfx3 Rfx5 Rfx7 Rgma Rgmb Rgs2 Rhno1
Rhobtb1 Rhot1 Ric1 Rictor Rif1 Rigi Rimoc1 Rin2 Riok3 Ripk1 Ripk2 Ripor2 Rlf Rlig1 Rlim Rmc1 Rmnd5a Rmnd5b Rnf10 Rnf103 Rnf11 Rnf111 Rnf125 Rnf138 Rnf139
Rnf14 Rnf145 Rnf146 Rnf150 Rnf19a Rnf2 Rnf213 Rnf216 Rnf217 Rnf38 Rnf41 Rnf44 Rnf6 Rnpc3 Rnpepl1 Ro60 Rock1 Rock2 Rora Rp2 Rpa2 Rpf2 Rpl12 Rpl35a Rpn2
Rprd1a Rps20 Rps26 Rps6ka1 Rps6ka5 Rps6kb1 Rragc Rragd Rreb1 Rrm1 Rrn3 Rsbn1 Rsf1 Rspry1 Rsrc2 Rsrp1 Rsu1 Rtca Rtn3 Rubcn Rufy2 Runx1 Runx2 Runx3 Rxra
Ryk S100pbp S1pr1 S1pr4 Sacm1l Sacs Sall2 Samd8 Samd9l Samtor Sash1 Sat1 Satb1 Sbno1 Sc5d Scaf11 Scarb1 Scd2 Scml4 Scn4a Scn5a Scyl3 Sdad1 Sdc4 Sdha
Sec16b Sec22b Sec23b Sec24a Sec24b Sec24c Sec24d Sec31a Sec61a1 Sec61a2 Sec63 Seh1l Sel1l Selenop Sema3d Sema6a Sema6d Senp2 Senp3 Senp5 Senp6 Senp7 Septin11 Septin2 Septin7
Septin8 Serp1 Serpinb6b Sertad2 Sesn1 Sesn3 Sestd1 Setbp1 Setd2 Setd5 Setd7 Setx Sf1 Sf3a3 Sfpq Sfr1 Sfrp2 Sft2d2 Sft2d3 Sgcb Sgk1 Sgms1 Sgo1 Sgpl1 Sgpp1
Sh2d3c Sh3bp2 Sh3bp5 Sh3d19 Sh3kbp1 Sh3pxd2a Sh3pxd2b Sh3rf1 Shc1 Shc4 Sidt2 Sigmar1 Sik1 Sik3 Sike1 Sin3b Sipa1l1 Sirpa Ski Skic3 Skida1 Skil Skor1 Skp1 Slain1
Slamf7 Slbp Slc10a3 Slc12a2 Slc12a7 Slc16a1 Slc16a10 Slc16a6 Slc17a5 Slc17a6 Slc18a2 Slc19a2 Slc1a5 Slc20a1 Slc23a2 Slc25a1 Slc25a12 Slc25a3 Slc25a32 Slc25a36 Slc25a42 Slc25a44 Slc25a46 Slc25a51 Slc30a4
Slc30a6 Slc30a7 Slc30a9 Slc35a3 Slc35a4 Slc35b4 Slc35f5 Slc37a2 Slc38a6 Slc38a9 Slc39a10 Slc39a14 Slc39a3 Slc3a2 Slc41a2 Slc43a2 Slc44a1 Slc44a2 Slc45a4 Slc49a4 Slc4a1ap Slc4a7 Slc50a1 Slc5a3 Slc6a8
Slc72a1 Slc7a2 Slc9a8 Slco4a1 Slf1 Slf2 Slk Slmap Smad1 Smad4 Smad5 Smad7 Smarcad1 Smarcd2 Smc1a Smc2 Smc4 Smc6 Smg1 Smim30 Smim7 Smoc2 Smug1 Smurf2 Smyd2
Smyd5 Snap23 Snapin Snd1 Snip1 Snrnp200 Sntb2 Snx10 Snx13 Snx18 Snx2 Snx27 Snx30 Snx5 Snx7 Snx9 Soat1 Sobp Socs2 Socs5 Socs6 Socs7 Son Sos1 Sos2
Sox4 Sp1 Sp2 Sp3 Sp4 Spag9 Spart Spast Spdl1 Spen Sphk2 Spin4 Spop Spp1 Sppl2a Sppl3 Spred1 Sptbn1 Sptssa Srd5a1 Srebf2 Srek1 Srfbp1 Srgap2 Sri
Srp68 Srp72 Srpk1 Srpk2 Srrm2 Srrt Srsf1 Srsf2 Srsf3 Srsf7 Ssh1 Ssh2 Sspn Ssr1 Ssrp1 Ssx2ip St3gal2 St3gal5 St6gal1 St8sia1 St8sia4 Stag1 Stag2 Stam Stam2
Stard13 Stard9 Stat1 Stau1 Stau2 Stc1 Stim2 Stimate Stip1 Stk10 Stk11ip Stk17b Stk25 Stk35 Stk38l Stk39 Stk4 Stk40 Stox2 Stradb Strbp Strn3 Strn4 Stt3b Stx6
Stx7 Stxbp1 Stxbp5 Sub1 Sugt1 Sulf1 Sun2 Supt20 Supt6 Supv3l1 Susd6 Suv39h1 Suz12 Svil Swap70 Syde1 Syde2 Syf2 Syk Syncrip Synj1 Synrg Sypl1 Syvn1 Szt2
Tab2 Tacc1 Tacc2 Taf10 Taf5 Taf9 Taf9b Tanc2 Taok1 Taok3 Tapt1 Tardbp Tars1 Tasor Tasor2 Tatdn1 Tbc1d1 Tbc1d10c Tbc1d12 Tbc1d15 Tbc1d23 Tbc1d30 Tbc1d31 Tbc1d8b Tbca
Tbcel Tbl1xr1 Tbp Tbpl1 Tbrg1 Tbx15 Tbx18 Tbx21 Tbx3 Tcf20 Tcf25 Tcf4 Tcirg1 Tcta Tdrd3 Tdrd7 Tead1 Tec Tent2 Tent4a Tent5c Tepsin Terf2 Terf2ip Tes
Tesk2 Tet1 Tet2 Tet3 Tex2 Tex30 Tfdp1 Tfdp2 Tfrc Tgfb2 Tgfbr1 Tgfbr2 Tgif1 Tgoln1 Thap11 Themis Thoc1 Thoc2 Thra Thumpd3 Thy1 Tia1 Tiam1 Ticrr Tigd2
Timm29 Timm9 Timp2 Tiparp Tlcd3a Tle3 Tle4 Tlk2 Tln1 Tlnrd1 Tlr13 Tm6sf1 Tm9sf2 Tmbim4 Tmbim6 Tmco6 Tmed3 Tmed5 Tmem106b Tmem109 Tmem123 Tmem128 Tmem150a Tmem154 Tmem165
Tmem167 Tmem170b Tmem183a Tmem184b Tmem184c Tmem214 Tmem234 Tmem245 Tmem263 Tmem39a Tmem45a Tmem50b Tmem59 Tmem60 Tmem62 Tmem63b Tmem64 Tmem70 Tmem87a Tmem87b Tmem94 Tmem9b Tmpo Tmx1 Tmx3
Tmx4 Tnf Tnfaip3 Tnfrsf1b Tnfsf11 Tnks2 Tnnt1 Tnpo1 Tnpo3 Tnrc6a Tnrc6b Tnrc6c Tns1 Tns3 Tob1 Tob2 Togaram1 Tomm20 Top2a Tor1aip2 Tor1b Tor3a Tor4a Tpd52 Tpm1
Tpm4 Tpp1 Tpp2 Tpr Tpx2 Traf1 Trak1 Trak2 Tram1 Tram2 Trap1 Trappc4 Trappc8 Trib1 Trib2 Trim21 Trim23 Trim28 Trim33 Trio Trip10 Trip11 Trip12 Trp53inp1 Trp53inp2
Trp53rkb Trpm7 Trps1 Trrap Tsc22d2 Tshz1 Tsn Tsnax Tspan14 Tspan17 Tspan3 Tspan32 Tspan5 Tsr1 Ttc14 Ttc17 Ttc28 Ttc3 Ttc33 Ttc39b Tti1 Ttk Ttn Ttyh3 Twf1
Twsg1 Txlng Txndc11 Txndc12 Txndc16 Txndc5 Txnip Tyk2 U2af1 U2surp Uba1 Uba2 Uba3 Uba6 Ubap2 Ubap2l Ubash3a Ubc Ube2a Ube2c Ube2d1 Ube2d3 Ube2g1 Ube2g2 Ube2j1
Ube2v2 Ube3a Ube3c Ube4a Ube4b Ubl3 Ubl4a Ubl7 Ubn1 Ubn2 Ubp1 Ubqln1 Ubr1 Ubr2 Ubr3 Ubr4 Ubr5 Ubtd2 Ubxn2b Ubxn4 Ubxn7 Ucp2 Ugcg Ugdh Ugp2
Uhmk1 Uhrf2 Ulk2 Ulk3 Unc13a Unkl Upf2 Upf3a Upf3b Urgcp Usf3 Usp19 Usp20 Usp24 Usp25 Usp27x Usp3 Usp31 Usp32 Usp33 Usp34 Usp37 Usp38 Usp39 Usp42
Usp47 Usp48 Usp49 Usp8 Usp9x Uspl1 Utp14b Utp20 Utrn Uxs1 Vamp1 Vamp4 Vangl2 Vasn Vav2 Vav3 Vbp1 Vcam1 Vcan Vcf1 Vcpip1 Vdac2 Vegfa Vezf1 Vezt
Vgll3 Vgll4 Vim Vkorc1l1 Vma12 Vmp1 Vps13c Vps13d Vps18 Vps28 Vps29 Vps35 Vps36 Vps37a Vps37b Vps39 Vps54 Wac Wapl Wasf2 Washc4 Wasl Wbp1l Wbp2 Wbp4
Wdfy3 Wdfy4 Wdhd1 Wdr1 Wdr20 Wdr26 Wdr3 Wdr33 Wdr37 Wdr43 Wdr44 Wdr45b Wdr47 Wdr48 Wdr59 Wdr7 Wdr75 Wdr82 Wee1 Whamm Wipf1 Wls Wnk1 Wrn Wtap
Wwc2 Wwtr1 Xab2 Xiap Xpnpep1 Xpo4 Xpo5 Xpo6 Xpo7 Xpot Xrcc2 Xrcc4 Xrn1 Xrn2 Yaf2 Yes1 Yipf5 Yipf6 Ylpm1 Yme1l1 Ypel5 Yrdc Ythdc2 Ythdf2 Ythdf3
Ywhab Ywhae Ywhag Ywhaq Yy1 Zap70 Zbtb1 Zbtb10 Zbtb11 Zbtb18 Zbtb20 Zbtb26 Zbtb33 Zbtb35 Zbtb37 Zbtb38 Zbtb39 Zbtb4 Zbtb41 Zbtb44 Zbtb6 Zbtb7a Zbtb7b Zc3h12c Zc3h4
Zc3h7a Zcchc17 Zcchc2 Zcchc7 Zdhhc14 Zdhhc17 Zdhhc21 Zdhhc9 Zeb1 Zeb2 Zfand2a Zfand3 Zfand4 Zfand5 Zfc3h1 Zfhx3 Zfhx4 Zfp11 Zfp110 Zfp113 Zfp148 Zfp236 Zfp26 Zfp275 Zfp280c
Zfp281 Zfp282 Zfp292 Zfp317 Zfp322a Zfp334 Zfp346 Zfp36 Zfp365 Zfp367 Zfp36l1 Zfp36l2 Zfp382 Zfp39 Zfp395 Zfp408 Zfp445 Zfp451 Zfp455 Zfp53 Zfp568 Zfp592 Zfp62 Zfp622 Zfp638
Zfp644 Zfp652 Zfp653 Zfp654 Zfp655 Zfp664 Zfp740 Zfp748 Zfp763 Zfp800 Zfp81 Zfp827 Zfp831 Zfp871 Zfp90 Zfp91 Zfp933 Zfp937 Zfr Zfta Zfx Zfyve16 Zfyve26 Zfyve9 Zhx1
Zhx3 Zkscan1 Zkscan8 Zmat3 Zmiz2 Zmym1 Zmym2 Zmym3 Zmym4 Zmym6 Zmynd11 Zmynd8 Znfx1 Znrf1 Znrf2 Zranb1 Zranb2 Zranb3 Zup1 Zwilch Zxdb Zyg11b Zzef1 Zzz3

Targets supported by HITS-CLIP, qCLASH (1):
Ttf2

Targets supported by qCLASH (1):
Pabpc1
